Gene set: LINC01993
Species: Homo sapiens
Database: Enrichr library lncHUB lncRNA Co-Expression
Set type: genes whose expression correlates most with the named gene across public RNA-seq samples
Resource: https://amp.pharm.mssm.edu/lnchub/

Genes (100):
ACAP1, ACSF3, ADA, ADAMTS17, APBB1IP, ARL5C, ARPP21, ATP6AP1L, BCL11B, C12orf42, C17orf67, CARMIL2, CBFA2T3, CCR9, CD1A, CD1B, CD1C, CD1D, CD1E, CD2, CD247, CD3D, CD3E, CD3G, CD4,
CD6, CD7, CD8A, CD8B, CD8B2, CDKN2D, CEP128, CIB2, CXorf65, CYP2U1, DEF6, DGKA, DNTT, E2F2, ELOVL4, EPHB6, FBXL12, FLT3LG, GMFG, GPSM3, GRAP2, H1-10, HDAC7, HMGB2, ITK,
LAT, LCK, LEF1, LTB, MTA3, MTRFR, MZB1, NAT14, NEIL3, NFATC3, OR10R2, OR10T2, PITPNM2, PPP2R3B, PRMT7, PSMB11, PTCRA, PTPN2, PTPRCAP, PVRIG, RAG1, RAG2, RHOH, RHPN1, RNASEH2B,
SASH3, SATB1, SEPTIN1, SH2D1A, SH2D7, SH3TC1, SIT1, SLA, SLAMF1, SMPD3, STAG3, STMN1, TBATA, TBC1D10C, TCF7, TESPA1, TFDP2, THEMIS, TMEM131L, TMIGD2, TRAF3IP3, TRAT1, UBASH3A, VAV1, ZAP70
